regulation of adaptive immune response based on somatic recombination of immune receptors built from immunoglobulin superfamily domains
Mus musculus, Gene Ontology annotations

Any process that modulates the frequency, rate, or extent of an adaptive immune response based on somatic recombination of immune receptors built from immunoglobulin superfamily domains. An example of this process is found in the Gnathostomata.

Identifier: GO:0002822
Parent terms: is a regulation of adaptive immune response
Regulates: regulates adaptive immune response based on somatic recombination of immune receptors built from immunoglobulin superfamily domains
Child terms with annotated genes: regulation of germinal center formation (10); regulation of tolerance induction dependent upon immune response (4); regulation of T cell mediated immunity (121); regulation of B cell mediated immunity (76); negative regulation of adaptive immune response based on somatic recombination of immune receptors built from immunoglobulin superfamily domains (69); positive regulation of adaptive immune response based on somatic recombination of immune receptors built from immunoglobulin superfamily domains (160); regulation of T-helper 1 type immune response (34); regulation of T-helper 17 type immune response (40)
Aspect: biological process
Evidence codes: IEA electronic annotation

Genes annotated directly (1):
- Cd55 (CD55 molecule, decay accelerating factor for complement): involved in, IEA

Further genes annotated to more specific terms (241):
Cd7, Prkcq, Il2, Ighg, Cd69, Sectm1b, Raet1b, Ighg2a, Nlrp10, Ndfip1, P2rx7, Fut7, Ptprc, Tnfrsf13c, Spn, Raet1e, Stat6, Ccl19, Cr1l, Ighg1, Nmur1, Mef2c, Ascl2, Pkn1, Ada,
Raet1d, Zbtb1, Otud5, Cr2, Hmces, Prkaa1, Kmt5c, Bcl6, Irf1, Zp3r, Il33, Tnfsf4, Ripk3, Mir181b-1, Ywhag, Clec4n, Nmu, Sash3, Arg1, Ifnb1, Lta, H2-T5, 4930438A08Rik, Ighg2b, Mad2l2,
H2-Q6, C4bp, Gimap5, Rc3h2, Ighe, H2-M3, H2-M10.1, Fcer1a, Il12rb1, Mir326, Parp3, Ighg2c, Azgp1, Jak3, Mapk3, Fcgr2b, Dusp22, Ahr, Nckap1l, Nfkbiz, Ep300, Cd46, Msh2, Btla, Il6,
Dennd1b, Xcl1, H2-T24, Tnfsf13b, Nectin2, Ager, Map3k7, Il4ra, Card9, Cd55b, Trp53bp1, Zp3, Fcgr3, Slc22a13, H2-D1, Prkcz, Usp5, Smad7, Brd4, Il1r1, Il27ra, Hmgb1, Tnfsf13, Tap2, C3,
Arid5a, H2-M2, Rc3h1, Stx7, Slc15a4, Dpp4, Ccr2, Jak2, Gimap3, Exosc6, H2-M11, 6030468B19Rik, Mr1, Lag3, Tnfrsf14, Opa1, Mir181b-2, Ceacam1, Syvn1, Clec4g, Klhl22, Ephb2, Zc3h12a, Pf4, Stat5a,
Tbx21, Traf6, Lao1, Exosc3, Paxip1, H2-Q7, Raet1a, H2-K1, Lgals1, Tyk2, Tgfb1, Il23r, Kmt5b, Il1rl1, Il18, Il4, Susd4, Gata3, Clec7a, Fcgr1, Tnf, Cd4, Il12a, Il23a, Clcf1,
H60b, Hspa8, Loxl3, Ccr7, Cd40, H2-T3, Fcer1g, B2m, H2-T23, Pvr, H2-Q8, Tfrc, Ighg3, Pms2, Pagr1a, Tnfaip3, Il12b, Cd274, Fbxo38, Havcr2, Malt1, Was, Klrd1, Shld1, Mir301,
Hfe, Fzd5, Ripk2, Trpm4, Fadd, Il7r, Hlx, Cd24a, Pdcd1, H2-Q9, Zbtb7b, Cd226, Muc4, Sectm1a, Hspd1, Supt6, Il20rb, Mlh1, Shld3, Pnp, Cyrib, Slc11a1, Foxp3, Cd81, Ptpn6,
Cd80, Traf2, Slamf1, Rif1, Hpx, Ppp3cb, H2-M9, H2-L, Il1b, Shld2, Aplf, H2-DMa, Ifng, Brd2, Anxa1, Trem2, Rsad2, Nlrp3, Il18r1, Foxj1, Fcer2a, Cd1d1, Il4i1, Cd28, Pla2g4a,
Raet1c, Ufl1, Atad5, H2-Q10, Tnfrsf1b, Zdhhc9, Nsd2, Nfkbid, H60c, Nod2, Tnfsf18, Btk, Il27, H2-M1, Vsir, Socs5
